Organism: Mus musculus
Source: Mouse Genome Informatics, Mammalian Phenotype annotations of single-gene genotypes

Genes whose perturbation gives this phenotype (7):
- Bmpr1b (bone morphogenetic protein receptor, type 1B): Bmpr1b<Tg(ACTB-FLP)4917Dym>/Bmpr1b<Tg(ACTB-FLP)4917Dym> PMID:10631181
- Fmn1 (formin 1): Fmn1<tm2Made>/Fmn1<tm2Made> PMID:19383632; Fmn1<ld-TgHD>/Fmn1<ld-TgHD> PMID:2997621
- Lrp4 (low density lipoprotein receptor-related protein 4): Lrp4<mitt>/Lrp4<mitt> PMID:17119023; Lrp4<mte>/Lrp4<mte> PMID:17119023
- Smoc1 (SPARC related modular calcium binding 1): Smoc1<Tn(sb-lacZ,GFP)IR3.PV384Jtak>/Smoc1<Tn(sb-lacZ,GFP)IR3.PV384Jtak> PMID:21194678
- Zbtb16 (zinc finger and BTB domain containing 16): Zbtb16<tm1Ppp>/Zbtb16<tm1Ppp> PMID:10835630; Zbtb16<7t>/Zbtb16<7t> PMID:20338044
- Zeb1 (zinc finger E-box binding homeobox 1): Zeb1<tm2Yhi>/Zeb1<tm2Yhi> PMID:9389660
- Zic2 (zinc finger protein of the cerebellum 2): Zic2<tm1Jaru>/Zic2<tm1Jaru> PMID:10677508

Phenotype: fused metatarsal bones
improper union of the five bones of the hindpaws/feet that articulate proximally with the cuneiform and cuboid bones of the tarsus and distally with the phalanges
Identifier: MP:0004642
Synonyms: fusion of metatarsal bones; metatarsal bone fusion
Parent terms: is a abnormal metatarsal bone morphology
